Organism: Homo sapiens
Source: miEAA, miRPathDB Reactome mature

microRNAs (8):
- hsa-miR-148a-3p
- hsa-miR-653-5p
- hsa-miR-346
- hsa-miR-423-3p
- hsa-miR-324-5p
- hsa-miR-152-3p
- hsa-miR-331-3p
- hsa-miR-4804-3p

microRNA set: Antigen processing-Cross presentation
